# central nervous system (part 1 of 8)

Organism: Mus musculus
Source: Alliance of Genome Resources curated wild-type expression
Aspect: anatomical structure
Further genes annotated only to more specific terms: 8210

Genes expressed here (3789):
- Pdgfa: (TS23, immunohistochemistry) PMID:1324805
- Sp3 (trans-acting transcription factor 3): (TS21, RNA in situ) PMID:15618518; (TS16, RNA in situ) PMID:15618518; 2 more
- Man1a: (TS22, RNA in situ) PMID:14681479
- Serpinf1: (TS22, RNA in situ) PMID:14681479
- Fem1b: (TS28, RNA in situ) PMID:15226823
- Limk1: (TS17, RNA in situ) PMID:15618518
- Nfe2l1: (TS21, RNA in situ) PMID:15618518; (TS16, RNA in situ) PMID:15618518; 3 more
- Ppcdc: (TS22, RNA in situ) PMID:14681479
- Uqcrc2: (TS22, RNA in situ) PMID:14681479
- Amfr: (TS24, RNA in situ) PMID:15226823; (TS28, RNA in situ) PMID:15226823
- Zfp422: (TS17, RNA in situ) PMID:15618518; (TS18, RNA in situ) PMID:15618518
- Zfp219: (TS28, RNA in situ) PMID:15226823; (TS17, RNA in situ) PMID:15618518
- Rnf128 (ring finger protein 128): (TS21, RNA in situ) PMID:15618518; (TS22, RNA in situ) PMID:14681479; 1 more
- Cbx1: (TS22, RNA in situ) PMID:14681479; (TS28, RNA in situ) PMID:15226823
- Nrarp: (TS14, RNA in situ) PMID:11783997; (TS17, RNA in situ) PMID:11783997; 2 more
- Suox: (TS22, RNA in situ) PMID:14681479
- Timp3: (TS28, RNA in situ) PMID:15226823
- Mtx2: (TS28, RNA in situ) PMID:15226823
- Gas1: (TS22, RNA in situ) PMID:14681479
- Fasn: (TS22, RNA in situ) PMID:14681479
- Grm3: (TS22, RNA in situ) PMID:14681479
- Srebf1: (TS22, RNA in situ) PMID:14681479; (TS21, RNA in situ) PMID:15618518; 3 more
- Lepr: (TS22, RNA in situ) PMID:10711499; (TS16, RNA in situ) PMID:10711499
- Efna3: (TS22, RNA in situ) PMID:14681479
- Prdm12: (TS17, immunohistochemistry) PMID:32000999; (TS22, RNA in situ) PMID:14681479
- Slc67a1: (TS22, RNA in situ) PMID:14681479
- Hs6st2: (TS22, RNA in situ) PMID:14681479
- Slc9a1: (TS22, RNA in situ) PMID:14681479
- Naip2: (TS17, RNA in situ) PMID:15618518
- Ebf3: (TS27, RNA in situ) PMID:15618518; (TS21, RNA in situ) PMID:15618518
- Gpr161: (TS15, RNA in situ) PMID:18250320
- Tal1: (TS21, RNA in situ) PMID:15618518
- Kmt2a: (TS28, RNA in situ) PMID:15226823; (TS17, knock-in reporter) PMID:11536426; 3 more
- Cdx4: (TS17, RNA in situ) PMID:15618518
- Pogz: (TS18, RNA in situ) PMID:15618518
- Mef2c: (TS27, RNA in situ) PMID:15618518; (TS22, RNA in situ) PMID:14681479; 1 more
- Rad54l2: (TS17, knock-in reporter) PMID:17374848; (TS20, knock-in reporter) PMID:17374848; 2 more
- Gigyf2: (TS19, knock-in reporter) PMID:19744960; (TS22, knock-in reporter) PMID:19744960
- Plxna2: (TS18, RNA in situ) PMID:15618518; (TS16, RNA in situ) PMID:15618518; 1 more
- Pafah1b2: (TS22, RNA in situ) PMID:14681479
- Glb1: (TS22, RNA in situ) PMID:14681479
- Arsg: (TS28, RNA in situ) PMID:15226823
- Hmx2: (TS16, RNA in situ) PMID:15618518; (TS17, RNA in situ) PMID:15618518; 1 more
- Meiosin: (TS18, RNA in situ) PMID:15618518; (TS17, RNA in situ) PMID:15618518
- Lcat: (TS22, RNA in situ) PMID:14681479
- Rps6ka6: (TS19, RNA in situ) PMID:12711546
- Dvl1: (TS28, RNA in situ) PMID:15226823
- Dkk4: (TS22, RNA in situ) PMID:14681479
- Rnf130: (TS17, RNA in situ) PMID:15618518
- Trim68: (TS18, RNA in situ) PMID:15618518; (TS17, RNA in situ) PMID:15618518
- Sox18: (TS17, RNA in situ) PMID:15618518; (TS18, RNA in situ) PMID:15618518
- Pdcd6ip: (TS17, immunohistochemistry) PMID:37573008; (TS15, immunohistochemistry) PMID:37573008
- Hs3st6: (TS22, RNA in situ) PMID:14681479
- Scg5: (TS18, RNA in situ) PMID:7824189; (TS28, RNA in situ) PMID:7824189
- Cbl: (TS18, RNA in situ) PMID:15618518; (TS17, RNA in situ) PMID:15618518
- Usf1: (TS21, RNA in situ) PMID:15618518; (TS17, RNA in situ) PMID:15618518; 1 more
- Ces2g: (TS22, RNA in situ) PMID:14681479
- Aprt: (TS22, RNA in situ) PMID:14681479; (TS17, RNA in situ) PMID:26238476
- Enc1 (ectodermal-neural cortex 1): (TS22, RNA in situ) PMID:14681479
- Rorb: (TS17, RNA in situ) PMID:15618518; (TS22, RNA in situ) PMID:14681479
- Gpr26: (TS22, RNA in situ) PMID:17363172
- Cited1 (Cbp/p300-interacting transactivator with Glu/Asp-rich carboxy-terminal domain 1): (TS27, RNA in situ) PMID:15618518; (TS21, RNA in situ) PMID:15618518; 2 more
- Zfp991 (zinc finger protein 991): (TS17, RNA in situ) PMID:15618518; (TS18, RNA in situ) PMID:15618518
- Idh2: (TS22, RNA in situ) PMID:14681479
- Myb: (TS24, RNA in situ) PMID:15226823; (TS28, RNA in situ) PMID:15226823; 4 more
- Rpe: (TS22, RNA in situ) PMID:14681479
- Sox9: (TS17, RNA in situ) PMID:9119111; (TS27, RNA in situ) PMID:15618518; 7 more
- Ostc: (TS28, RNA in situ) PMID:15226823
- Btg3 (BTG anti-proliferation factor 3): (TS22, RNA in situ) PMID:14681479
- Vps4b: (TS17, immunohistochemistry) PMID:37573008; (TS15, immunohistochemistry) PMID:37573008
- Haghl: (TS22, RNA in situ) PMID:14681479
- Ncf1: (TS22, RNA in situ) PMID:14681479
- Hmg20a: (TS18, RNA in situ) PMID:15618518; (TS17, RNA in situ) PMID:15618518; 2 more
- Cbs: (TS15, RNA in situ) PMID:12588964; (TS22, RNA in situ) PMID:14681479
- Neo1: (TS21, RNA in situ) PMID:9441666; (TS22, RNA in situ) PMID:14681479; 2 more
- Enah: (TS17, RNA in situ) PMID:10069337
- Cmas: (TS22, RNA in situ) PMID:14681479
- Tmem176b: (TS22, RNA in situ) PMID:14681479
- Pcdhg: (TS22, RNA in situ) PMID:14681479
- Pbx4: (TS17, RNA in situ) PMID:15618518; (TS18, RNA in situ) PMID:15618518
- Slc25a37: (TS28, RNA in situ) PMID:15226823
- Atp8a2: (TS25, RNA in situ) PMID:11015572
- Gsto1: (TS22, RNA in situ) PMID:14681479
- Nfkbie: (TS18, RNA in situ) PMID:15618518; (TS17, RNA in situ) PMID:15618518; 1 more
- Higd2a: (TS28, RNA in situ) PMID:15226823
- Zfp358: (TS21, RNA in situ) PMID:15618518; (TS17, RNA in situ) PMID:15618518; 1 more
- Col18a1: (TS22, RNA in situ) PMID:14681479
- Eya2: (TS28, RNA in situ) PMID:15226823; (TS20, knock-in reporter) PMID:33715274
- Obox1: (TS17, RNA in situ) PMID:15618518; (TS16, RNA in situ) PMID:15618518
- Klf3: (TS21, RNA in situ) PMID:15618518
- Trip13: (TS22, RNA in situ) PMID:14681479
- Polr3h: (TS22, RNA in situ) PMID:14681479
- Gnpnat1: (TS22, RNA in situ) PMID:14681479
- Pole4: (TS17, RNA in situ) PMID:15618518; (TS22, RNA in situ) PMID:14681479; 1 more
- Trp53rkb: (TS17, RNA in situ) PMID:15618518; (TS16, RNA in situ) PMID:15618518; 1 more
- Phf10: (TS18, RNA in situ) PMID:15618518; (TS17, RNA in situ) PMID:15618518; 2 more
- Galnt10: (TS22, RNA in situ) PMID:14681479
- Mcm7: (TS22, RNA in situ) PMID:14681479
- Nim1k: (TS24, RNA in situ) PMID:15226823
- Axin2: (TS20, knock-in reporter) PMID:17123792; (TS17, knock-in reporter) PMID:17123792; 2 more
- Stag1 (STAG1 cohesin complex component): (TS22, RNA in situ) PMID:14681479
- Ephx2: (TS22, RNA in situ) PMID:14681479
- Bcat2: (TS22, RNA in situ) PMID:14681479
- Mest: (TS28, RNA in situ) PMID:15226823
- Coasy: (TS22, RNA in situ) PMID:14681479
- Zfp386: (TS28, RNA in situ) PMID:15226823; (TS21, RNA in situ) PMID:15618518
- S100b: (TS22, RNA in situ) PMID:14681479
- Stmn3: (TS23, RNA in situ) PMID:15939374; (TS20, RNA in situ) PMID:15939374; 2 more
- Ifngr2: (TS22, RNA in situ) PMID:14681479
- Sall3: (TS24, RNA in situ) PMID:15226823; (TS17, RNA in situ) PMID:26238476; 1 more
- Hagh: (TS22, RNA in situ) PMID:14681479
- Zdhhc3: (TS17, RNA in situ) PMID:15618518
- Mgst3 (microsomal glutathione S-transferase 3): (TS22, RNA in situ) PMID:14681479
- Tnfsf13: (TS28, RNA in situ) PMID:15226823
- Ube3c: (TS22, RNA in situ) PMID:14681479
- Hoxa5: (TS20, RNA in situ); (TS20, RNA in situ) PMID:10030592; 1 more
- Sphk2: (TS17, RNA in situ) PMID:15618518; (TS22, RNA in situ) PMID:14681479
- Eea1: (TS17, RNA in situ) PMID:15618518
- Zfp626: (TS18, RNA in situ) PMID:15618518; (TS17, RNA in situ) PMID:15618518
- Zbtb1: (TS17, RNA in situ) PMID:15618518
- Rbck1: (TS21, RT-PCR) PMID:20956555
- Tsc22d1: (TS22, RNA in situ) PMID:14681479; (TS15, RNA in situ) PMID:10473130
- Ist1: (TS17, immunohistochemistry) PMID:37573008
- Cdk4: (TS22, RNA in situ) PMID:14681479
- Brd9: (TS17, RNA in situ) PMID:15618518; (TS18, RNA in situ) PMID:15618518
- Gmps: (TS22, RNA in situ) PMID:14681479
- Lancl1: (TS22, RNA in situ) PMID:14681479
- Robo1: (TS17, RNA in situ) PMID:17826360; (TS28, RNA in situ) PMID:15226823
- Gabrb3: (TS24, RNA in situ) PMID:15226823
- Nek7: (TS22, RNA in situ) PMID:14681479
- Synj1: (TS22, RNA in situ) PMID:14681479
- Ccdc117: (TS15, RNA in situ) PMID:30742009
- Gtf2e1: (TS22, RNA in situ) PMID:14681479
- Tigd5: (TS17, RNA in situ) PMID:15618518
- Phox2a: (TS18, RNA in situ) PMID:15618518; (TS17, RNA in situ) PMID:15618518; 4 more
- Atp6v1b1: (TS22, RNA in situ) PMID:14681479
- Ncoa2: (TS17, RNA in situ) PMID:15618518
- Thap1: (TS17, RNA in situ) PMID:15618518
- Zfp788: (TS22, RNA in situ) PMID:14681479
- Pax4 (paired box 4): (TS21, RNA in situ) PMID:15618518; (TS17, RNA in situ) PMID:15618518
- Casz1: (TS15, RNA in situ) PMID:12351199; (TS19, RNA in situ) PMID:12351199; 2 more
- 9530018H14Rik (RIKEN cDNA 9530018H14 gene): (TS21, RNA in situ) PMID:31838787
- Mlycd: (TS22, RNA in situ) PMID:14681479
- Hsd3b4: (TS22, RNA in situ) PMID:14681479
- Gale: (TS22, RNA in situ) PMID:14681479
- Etv2: (TS17, RNA in situ) PMID:15618518; (TS18, RNA in situ) PMID:15618518
- Scp2: (TS24, RNA in situ) PMID:15226823
- Dkk1: (TS15, RNA in situ) PMID:10495270; (TS22, RNA in situ) PMID:14681479
- Slc37a4: (TS22, RNA in situ) PMID:14681479
- Pcsk1 (proprotein convertase subtilisin/kexin type 1): (TS22, RNA in situ) PMID:14681479
- Zfp275: (TS18, RNA in situ) PMID:15618518; (TS17, RNA in situ) PMID:15618518
- Zic3: (TS21, RNA in situ) PMID:15618518; (TS28, RNA in situ) PMID:15226823; 2 more
- Jpt2: (TS28, RNA in situ) PMID:15226823
- Cpd: (TS22, RNA in situ) PMID:14681479
- Trp53i11: (TS24, RNA in situ) PMID:15226823
- Slc39a1: (TS22, RNA in situ) PMID:14681479
- Thap7: (TS18, RNA in situ) PMID:15618518; (TS17, RNA in situ) PMID:15618518
- Dcun1d3: (TS17, RNA in situ) PMID:15618518; (TS18, RNA in situ) PMID:15618518
- Foxi1: (TS22, RNA in situ) PMID:14681479
- Elf1: (TS18, RNA in situ) PMID:15618518; (TS22, RNA in situ) PMID:14681479; 3 more
- Abcf2: (TS24, RNA in situ) PMID:15226823; (TS22, RNA in situ) PMID:14681479
- Slc6a3: (TS22, RNA in situ) PMID:14681479
- Rnf14 (ring finger protein 14): (TS21, RNA in situ) PMID:15618518; (TS16, RNA in situ) PMID:15618518; 1 more
- Pxn: (TS17, RNA in situ) PMID:15618518
- Atp7b: (TS22, RNA in situ) PMID:14681479
- Rnf4: (TS17, RNA in situ) PMID:15618518; (TS27, RNA in situ) PMID:15618518; 1 more
- Hsph1: (TS17, immunohistochemistry) PMID:10378145
- Cnot2 (CCR4-NOT transcription complex, subunit 2): (TS16, RNA in situ) PMID:15618518; (TS18, RNA in situ) PMID:15618518
- Mki67: (TS17, immunohistochemistry) PMID:17374848; (TS22, RNA in situ) PMID:14681479; 4 more
- Insm1: (TS22, RNA in situ) PMID:14681479
- Zik1: (TS21, RNA in situ) PMID:15618518; (TS18, RNA in situ) PMID:15618518; 1 more
- Kmt5c: (TS22, RNA in situ) PMID:14681479
- Mafg: (TS16, RNA in situ) PMID:15618518; (TS22, RNA in situ) PMID:14681479; 1 more
- Trim61: (TS16, RNA in situ) PMID:15618518; (TS17, RNA in situ) PMID:15618518
- Hoxd10: (TS18, RNA in situ) PMID:15618518; (TS22, RNA in situ) PMID:14681479; 1 more
- Smad9: (TS17, RNA in situ) PMID:15618518
- Cemip2: (TS22, RNA in situ) PMID:14681479
- Plcxd2: (TS22, RNA in situ) PMID:14681479
- Nr2f6: (TS22, RNA in situ) PMID:14681479; (TS27, RNA in situ) PMID:15618518; 2 more
- Nat8l: (TS28, RNA in situ) PMID:15226823
- Uqcrb: (TS22, RNA in situ) PMID:14681479
- Ppox: (TS22, RNA in situ) PMID:14681479
- Kif4: (TS22, RNA in situ) PMID:14681479
- Zfhx4: (TS21, RNA in situ) PMID:15618518; (TS17, RNA in situ) PMID:15618518; 1 more
- Entpd4: (TS22, RNA in situ) PMID:14681479
- Cnih3: (TS22, RNA in situ) PMID:14681479
- Pomt2: (TS22, RNA in situ) PMID:14681479
- Polr2j: (TS22, RNA in situ) PMID:14681479
- Olig3: (TS21, RNA in situ) PMID:15618518; (TS27, RNA in situ) PMID:15618518
- Dicer1: (TS22, RNA in situ) PMID:14681479
- Trappc10: (TS22, RNA in situ) PMID:14681479
- Tcf3 (transcription factor 3): (TS21, RNA in situ) PMID:15618518; (TS17, RNA in situ) PMID:15618518; 2 more
- Itgb2: (TS22, RNA in situ) PMID:14681479
- Rpl17 (ribosomal protein L17): (TS28, RNA in situ) PMID:15226823
- Snapc4: (TS17, RNA in situ) PMID:15618518
- Myt1: (TS21, RNA in situ) PMID:15618518
- Ankfy1: (TS27, RNA in situ) PMID:15618518; (TS21, RNA in situ) PMID:15618518
- Zfp593: (TS17, RNA in situ) PMID:15618518; (TS21, RNA in situ) PMID:15618518
- Tmem94: (TS24, RNA in situ) PMID:15226823; (TS28, RNA in situ) PMID:15226823
- Nol7: (TS28, RNA in situ) PMID:15226823
- Cox7c: (TS22, RNA in situ) PMID:14681479
- Spopl: (TS18, RNA in situ) PMID:15618518; (TS17, RNA in situ) PMID:15618518
- Nek6: (TS22, RNA in situ) PMID:14681479
- Prune1: (TS22, RNA in situ) PMID:14681479
- Mxd1: (TS17, RNA in situ) PMID:15618518; (TS22, RNA in situ) PMID:14681479
- Qrfprl: (TS22, RNA in situ) PMID:14681479
- Hgd: (TS22, RNA in situ) PMID:14681479
- Ubr7: (TS17, RNA in situ) PMID:15618518; (TS18, RNA in situ) PMID:15618518
- Cnr1: (TS22, RNA in situ) PMID:14681479
- Sqstm1: (TS17, RNA in situ) PMID:15618518; (TS21, RNA in situ) PMID:15618518
- Med14: (TS22, RNA in situ) PMID:14681479; (TS16, RNA in situ) PMID:15618518; 1 more
- Pafah1b1 (platelet-activating factor acetylhydrolase, isoform 1b, subunit 1): (TS22, RNA in situ) PMID:14681479
- Dlat: (TS22, RNA in situ) PMID:14681479
- Phf20: (TS17, RNA in situ) PMID:15618518
- Usp33: (TS24, RNA in situ) PMID:15226823; (TS28, RNA in situ) PMID:15226823
- Eif2ak1: (TS22, RNA in situ) PMID:14681479
- Pms1: (TS18, RNA in situ) PMID:15618518; (TS17, RNA in situ) PMID:15618518
- Thbs2: (TS20, RNA in situ) PMID:8400410
- Naa20: (TS28, RNA in situ) PMID:15226823
- Mir135b (microRNA 135b): (TS19, knock-in reporter) PMID:22570807
- Arl6ip1: (TS28, RNA in situ) PMID:15226823
- Mir107: (TS20, RNA in situ) PMID:20558326
- Macroh2a1: (TS22, RNA in situ) PMID:14681479
- Plcd4: (TS22, RNA in situ) PMID:14681479
- Rbbp4: (TS28, RNA in situ) PMID:15226823; (TS24, RNA in situ) PMID:15226823
- Clmb: (TS24, RNA in situ) PMID:15226823; (TS28, RNA in situ) PMID:15226823
- Cox5b: (TS22, RNA in situ) PMID:14681479
- Zbtb22: (TS17, RNA in situ) PMID:15618518; (TS18, RNA in situ) PMID:15618518
- Arfgef2: (TS27, RNA in situ) PMID:16320251; (TS28, RNA in situ) PMID:16320251
- Polr3f (polymerase (RNA) III (DNA directed) polypeptide F): (TS22, RNA in situ) PMID:14681479
- Dazap1: (TS22, RNA in situ) PMID:14681479
- Pias4: (TS18, RNA in situ) PMID:15618518; (TS17, RNA in situ) PMID:15618518
- Jrk (JRK helix-turn-helix protein): (TS17, RNA in situ) PMID:15618518
- Foxo1: (TS21, RNA in situ) PMID:15618518; (TS17, RNA in situ) PMID:15618518; 2 more
- Myod1: (TS22, RNA in situ) PMID:14681479
- Smc4: (TS22, RNA in situ) PMID:14681479
- Cbx2: (TS19, RNA in situ) PMID:9312051; (TS23, RNA in situ) PMID:9312051; 2 more
- Ndufc2: (TS22, RNA in situ) PMID:14681479
- Ghrh: (TS22, RNA in situ) PMID:14681479
- Glis2: (TS28, RNA in situ) PMID:15226823
- Gnao1 (guanine nucleotide binding protein, alpha O): (TS22, RNA in situ) PMID:14681479
- Slc4a10: (TS22, RNA in situ) PMID:14681479
- Nr1h3: (TS21, RNA in situ) PMID:15618518; (TS17, RNA in situ) PMID:15618518
- B3gat2: (TS22, RNA in situ) PMID:14681479
- Septin7: (TS22, RNA in situ) PMID:14681479
- Gpx8: (TS22, RNA in situ) PMID:14681479
- Foxk2 (forkhead box K2): (TS21, RNA in situ) PMID:15618518; (TS18, RNA in situ) PMID:15618518; 1 more
- Foxn3: (TS21, RNA in situ) PMID:15618518; (TS17, RNA in situ) PMID:15618518; 2 more
- Zfp445: (TS17, RNA in situ) PMID:15618518
- Zim1: (TS17, RNA in situ) PMID:15618518
- Creld1: (TS16, immunohistochemistry) PMID:25328912
- Ephx1: (TS22, RNA in situ) PMID:14681479
- Lrrc41: (TS28, RNA in situ) PMID:15226823
- Grm1: (TS22, RNA in situ) PMID:14681479
- Cfap36: (TS28, RNA in situ) PMID:15226823
- Hes7: (TS27, RNA in situ) PMID:15618518; (TS21, RNA in situ) PMID:15618518
- Hnf1b: (TS15, knock-in reporter) PMID:10518495; (TS21, RNA in situ) PMID:15618518; 3 more
- Sh3gl3: (TS22, RNA in situ) PMID:10816441
- Foxn4: (TS27, RNA in situ) PMID:15618518; (TS21, RNA in situ) PMID:15618518; 1 more
- Abca7: (TS22, RNA in situ) PMID:14681479
- Ndnf: (TS17, RNA in situ) PMID:26238476
- Ppp1r10: (TS24, RNA in situ) PMID:15226823
- Vipr2 (vasoactive intestinal peptide receptor 2): (TS22, RNA in situ) PMID:14681479; (TS28, RNA in situ) PMID:15226823
- Wnt3a: (TS22, RNA in situ) PMID:14681479; (TS19, RNA in situ) PMID:2001840; 2 more
- Rnf10: (TS17, RNA in situ) PMID:15618518; (TS16, RNA in situ) PMID:15618518
- Rp1l1: (TS24, RNA in situ) PMID:15226823
- Glud1: (TS22, RNA in situ) PMID:14681479
- Acot7: (TS22, RNA in situ) PMID:14681479
- Srebf2: (TS28, RNA in situ) PMID:15226823; (TS18, RNA in situ) PMID:15618518; 1 more
- Rtn4: (TS21, RNA in situ) PMID:15618518; (TS27, RNA in situ) PMID:15618518; 1 more
- Emilin2: (TS19, RNA in situ) PMID:14996434; (TS24, RNA in situ) PMID:14996434; 5 more
- Fgf7: (TS22, RNA in situ) PMID:14681479
- Abcb9: (TS22, RNA in situ) PMID:14681479
- Zfp758: (TS17, RNA in situ) PMID:15618518
- Znrf1: (TS17, RNA in situ) PMID:15618518; (TS28, RNA in situ) PMID:15226823
- Rnf114: (TS16, RNA in situ) PMID:15618518; (TS17, RNA in situ) PMID:15618518
- Wif1 (Wnt inhibitory factor 1): (TS22, RNA in situ) PMID:14681479
- mt-Co3: (TS28, RNA in situ) PMID:15226823; (TS22, RNA in situ) PMID:14681479
- Mad2l1: (TS21, RNA in situ) PMID:15618518; (TS17, RNA in situ) PMID:15618518
- Creb3l4: (TS18, RNA in situ) PMID:15618518; (TS17, RNA in situ) PMID:15618518
- Cops2: (TS18, RNA in situ) PMID:15618518; (TS22, RNA in situ) PMID:14681479; 1 more
- Mta3: (TS17, RNA in situ) PMID:15618518; (TS18, RNA in situ) PMID:15618518
- Smpd4: (TS22, RNA in situ) PMID:14681479
- Rnu12: (TS17, RNA in situ) PMID:25492806; (TS20, RNA in situ) PMID:25492806; 1 more
- Twist1: (TS17, RNA in situ) PMID:15618518; (TS21, RNA in situ) PMID:15618518
- Armcx5 (armadillo repeat containing, X-linked 5): (TS17, RNA in situ) PMID:22569362
- Ulk2: (TS22, RNA in situ) PMID:14681479
- Tonsl: (TS28, RNA in situ) PMID:15226823
- Lss: (TS22, RNA in situ) PMID:14681479
- Kifc5b: (TS22, RNA in situ) PMID:14681479
- Uck2: (TS22, RNA in situ) PMID:14681479
- Zbtb9: (TS17, RNA in situ) PMID:15618518; (TS18, RNA in situ) PMID:15618518
- Etfa: (TS22, RNA in situ) PMID:14681479
- Pole3: (TS17, RNA in situ) PMID:15618518; (TS18, RNA in situ) PMID:15618518; 3 more
- Cxxc1: (TS27, RNA in situ) PMID:15618518; (TS17, RNA in situ) PMID:15618518; 1 more
- Tars3: (TS22, RNA in situ) PMID:14681479
- Myt1l: (TS17, RNA in situ) PMID:15618518; (TS27, RNA in situ) PMID:15618518; 1 more
- Galnt9: (TS22, RNA in situ) PMID:14681479
- M6pr: (TS21, RNA in situ) PMID:1319896; (TS19, RNA in situ) PMID:1319896
- Stat5b: (TS17, RNA in situ) PMID:15618518; (TS21, RNA in situ) PMID:15618518
- Grtp1: (TS28, RNA in situ) PMID:15226823
- Rnf17: (TS16, RNA in situ) PMID:15618518; (TS18, RNA in situ) PMID:15618518
- Zfp622: (TS28, RNA in situ) PMID:15226823
- Dohh: (TS24, RNA in situ) PMID:15226823
- Sfrp2: (TS24, RNA in situ) PMID:15226823; (TS22, RNA in situ) PMID:14681479; 1 more
- Plxna3: (TS24, RNA in situ) PMID:11241833; (TS18, RNA in situ) PMID:15618518; 3 more
- Scly: (TS22, RNA in situ) PMID:14681479
- Sebox: (TS17, RNA in situ) PMID:15618518
- Tspo: (TS22, RNA in situ) PMID:14681479
- Trim28: (TS16, RNA in situ) PMID:15618518; (TS27, RNA in situ) PMID:15618518; 2 more
- Pou3f2: (TS22, RNA in situ) PMID:14681479; (TS17, RNA in situ) PMID:8543156; 3 more
- AW125320: (TS28, RNA in situ) PMID:15226823
- Lars1: (TS22, RNA in situ) PMID:14681479
- Foxf2: (TS17, RNA in situ) PMID:15618518
- Mmaa: (TS17, RNA in situ) PMID:23022071
- Ca11: (TS22, RNA in situ) PMID:14681479
- Uqcr11: (TS22, RNA in situ) PMID:14681479
- Acvr2b: (TS20, RNA in situ) PMID:7821227
- Dnmt3b: (TS22, RNA in situ) PMID:14681479
- Nr5a2: (TS17, RNA in situ) PMID:15618518; (TS16, RNA in situ) PMID:15618518; 1 more
- Tcf12: (TS21, RNA in situ) PMID:15618518; (TS22, RNA in situ) PMID:14681479; 4 more
- Evx1: (TS21, RNA in situ) PMID:15618518; (TS27, RNA in situ) PMID:15618518; 3 more
- Pitpnm1: (TS25, RNA in situ) PMID:9817915; (TS17, RNA in situ) PMID:9817915; 1 more
- Anxa11: (TS22, RNA in situ) PMID:14681479
- Map3k2: (TS22, RNA in situ) PMID:14681479
- Fkbp3: (TS22, RNA in situ) PMID:14681479
- Cdk5r2: (TS28, RNA in situ) PMID:15226823
- Hic1: (TS17, RNA in situ) PMID:15618518
- Col6a1 (collagen, type VI, alpha 1): (TS22, RNA in situ) PMID:14681479
- T: (TS16, RNA in situ) PMID:15618518; (TS17, RNA in situ) PMID:15618518
- Atoh7: (TS22, RNA in situ) PMID:14681479; (TS21, RNA in situ) PMID:15618518; 1 more
- Rnf145: (TS18, RNA in situ) PMID:15618518; (TS17, RNA in situ) PMID:15618518
- Six1: (TS17, RNA in situ) PMID:15618518
- Pdha2 (pyruvate dehydrogenase E1 alpha 2): (TS22, RNA in situ) PMID:14681479
- Nt5c1a: (TS22, RNA in situ) PMID:14681479
- Ldb1: (TS17, RNA in situ) PMID:15618518; (TS27, RNA in situ) PMID:15618518; 2 more
- Zfp236: (TS17, RNA in situ) PMID:15618518
- Ptdss2: (TS22, RNA in situ) PMID:14681479
- Kdm5c: (TS18, RNA in situ) PMID:15618518; (TS16, RNA in situ) PMID:15618518
- Ncoa3: (TS17, RNA in situ) PMID:15618518
- Hecw1: (TS22, RNA in situ) PMID:14681479
- Atp6v1d (ATPase, H+ transporting, lysosomal V1 subunit D): (TS22, RNA in situ) PMID:14681479
- Foxd2: (TS17, RNA in situ) PMID:15618518; (TS22, RNA in situ) PMID:14681479; 1 more
- Pcsk1n: (TS22, RNA in situ) PMID:14681479; (TS24, RNA in situ) PMID:15226823
- Sncb: (TS28, RNA in situ) PMID:15226823; (TS24, RNA in situ) PMID:15226823
- Adk (adenosine kinase): (TS22, RNA in situ) PMID:14681479
- Sar1a (secretion associated Ras related GTPase 1A): (TS24, RNA in situ) PMID:15226823
- Vldlr (very low density lipoprotein receptor): (TS22, RNA in situ) PMID:14681479
- Bcan: (TS22, RNA in situ) PMID:14681479
- Gucy1a1: (TS22, RNA in situ) PMID:14681479
- Chmp2b: (TS17, immunohistochemistry) PMID:37573008; (TS15, immunohistochemistry) PMID:37573008
- Itpkb: (TS22, RNA in situ) PMID:14681479
- Pla2g4e: (TS22, RNA in situ) PMID:14681479
- Fgfbp1: (TS24, immunohistochemistry) PMID:11819092
- Zfp719: (TS18, RNA in situ) PMID:15618518; (TS17, RNA in situ) PMID:15618518
- Ehmt2: (TS22, RNA in situ) PMID:14681479
- Rcor2: (TS28, RNA in situ) PMID:15226823; (TS19, RNA in situ) PMID:11578870; 1 more
- Crip3: (TS16, RNA in situ) PMID:15618518; (TS17, RNA in situ) PMID:15618518
- En2: (TS21, RNA in situ) PMID:15618518; (TS27, RNA in situ) PMID:15618518
- Paics: (TS22, RNA in situ) PMID:14681479
- Tmem59: (TS28, RNA in situ) PMID:15226823
- Nfat5: (TS17, RNA in situ) PMID:15618518
- Zfp583: (TS17, RNA in situ) PMID:15618518
- Macf1: (TS16, RNA in situ) PMID:15618518; (TS21, RNA in situ) PMID:15618518; 2 more
- Lin28a: (TS23, immunohistochemistry) PMID:14643679
- Ighmbp2: (TS17, RNA in situ) PMID:15618518; (TS18, RNA in situ) PMID:15618518
- Rel (Rel proto-oncogene, NFKB subunit): (TS18, RNA in situ) PMID:15618518; (TS17, RNA in situ) PMID:15618518
- Guk1: (TS22, RNA in situ) PMID:14681479
- Dnajb9: (TS22, RNA in situ) PMID:14681479
- Psmd12: (TS23, RNA in situ) PMID:21267068
- Dmbx1: (TS27, RNA in situ) PMID:15618518; (TS21, RNA in situ) PMID:15618518; 1 more
- Spr: (TS22, RNA in situ) PMID:14681479
- Slc35c1: (TS22, RNA in situ) PMID:14681479
- Ndst1: (TS22, RNA in situ) PMID:14681479
- Msx2: (TS17, RNA in situ) PMID:15618518; (TS21, RNA in situ) PMID:15618518
- Gpam: (TS22, RNA in situ) PMID:14681479
- Chrd: (TS22, RNA in situ) PMID:14681479
- Erf: (TS17, RNA in situ) PMID:15618518; (TS18, RNA in situ) PMID:15618518; 1 more
- Ldhb: (TS22, RNA in situ) PMID:14681479
- Ganab: (TS22, RNA in situ) PMID:14681479
- Sfn (stratifin): (TS22, RNA in situ) PMID:14681479
- Zfp341: (TS17, RNA in situ) PMID:15618518; (TS19, RNA in situ) PMID:15618518
- Dgkg: (TS22, RNA in situ) PMID:14681479
- Rpl14 (ribosomal protein L14): (TS16, RNA in situ) PMID:15618518; (TS17, RNA in situ) PMID:15618518
- Atm: (TS22, RNA in situ) PMID:14681479
- Wnk1 (WNK lysine deficient protein kinase 1): (TS22, RNA in situ) PMID:14681479
- Smpd2: (TS22, RNA in situ) PMID:14681479
- Hoxd3 (homeobox D3): (TS17, RNA in situ) PMID:15618518; (TS21, RNA in situ) PMID:15618518; 3 more
- Ddost: (TS22, RNA in situ) PMID:14681479
- Zfp54: (TS17, RNA in situ) PMID:15618518
- Kmt2b: (TS28, RNA in situ) PMID:15226823
- Calu: (TS20, RNA in situ) PMID:22178608
- Kbtbd8: (TS17, RNA in situ) PMID:15618518; (TS16, RNA in situ) PMID:15618518
- Tbx15: (TS18, RNA in situ) PMID:15618518; (TS17, RNA in situ) PMID:15618518
- Snai1: (TS27, RNA in situ) PMID:15618518; (TS17, RNA in situ) PMID:15618518
- Gsto2 (glutathione S-transferase omega 2): (TS22, RNA in situ) PMID:14681479
- Zfp704: (TS28, RNA in situ) PMID:15226823
- Hif3a: (TS18, RNA in situ) PMID:15618518; (TS17, RNA in situ) PMID:15618518
- Esx1: (TS17, RNA in situ) PMID:15618518; (TS27, RNA in situ) PMID:15618518; 1 more
- Obox6: (TS18, RNA in situ) PMID:15618518; (TS17, RNA in situ) PMID:15618518
- Slc14a1: (TS22, RNA in situ) PMID:14681479
- Srf: (TS17, RNA in situ) PMID:15618518
- Spata7: (TS28, RNA in situ) PMID:15226823
- Dlg4: (TS28, RNA in situ) PMID:15226823
- L2hgdh: (TS22, RNA in situ) PMID:14681479
- Mzt1: (TS28, RNA in situ) PMID:15226823
- Zfp821: (TS17, RNA in situ) PMID:15618518; (TS21, RNA in situ) PMID:15618518; 2 more
- Nudt2: (TS22, RNA in situ) PMID:14681479
- Kif3c: (TS20, RNA in situ) PMID:11331403; (TS22, RNA in situ) PMID:11331403; 1 more
- Cpxm1: (TS22, RNA in situ) PMID:14681479
- Rnf26: (TS17, RNA in situ) PMID:15618518
- Hoxa6: (TS20, RNA in situ)
- Nme2: (TS22, RNA in situ) PMID:14681479
- Cyp2j6: (TS22, RNA in situ) PMID:14681479
- Rdh10: (TS22, RNA in situ) PMID:14681479
- Tor1a (torsin family 1, member A (torsin A)): (TS26, western) PMID:20015956; (TS25, western) PMID:20015956
- Smarca5: (TS21, RNA in situ) PMID:15618518; (TS17, RNA in situ) PMID:15618518; 2 more
- Aadac: (TS22, RNA in situ) PMID:14681479
- Vsx2: (TS21, RNA in situ) PMID:15618518; (TS27, RNA in situ) PMID:15618518
- Brsk2: (TS28, RNA in situ) PMID:15226823
- Ash2l: (TS17, RNA in situ) PMID:15618518; (TS18, RNA in situ) PMID:15618518
- Dio2: (TS28, RNA in situ) PMID:15226823; (TS22, RNA in situ) PMID:14681479
- Id1: (TS21, RNA in situ) PMID:15618518; (TS16, RNA in situ) PMID:8405673; 2 more
- Pias1: (TS18, RNA in situ) PMID:15618518; (TS16, RNA in situ) PMID:15618518; 1 more
- Ppp4r3a: (TS28, RNA in situ) PMID:15226823
- Skp1: (TS21, RNA in situ) PMID:15618518; (TS27, RNA in situ) PMID:15618518; 1 more
- Hic2: (TS17, RNA in situ) PMID:15618518; (TS18, RNA in situ) PMID:15618518
- Ech1: (TS22, RNA in situ) PMID:14681479
- Gapdh: (TS22, RNA in situ) PMID:14681479
- Cox4i1: (TS22, RNA in situ) PMID:14681479
- Nsg2: (TS23, RNA in situ) PMID:21267068
- Foxd3: (TS22, RNA in situ) PMID:14681479; (TS17, RNA in situ) PMID:15618518; 4 more
- Brcc3 (BRCA1/BRCA2-containing complex, subunit 3): (TS17, RNA in situ) PMID:15618518
- Idh1 (isocitrate dehydrogenase 1 (NADP+), soluble): (TS22, RNA in situ) PMID:14681479; (TS22, RNA in situ) PMID:17626619
- Atp5f1b: (TS22, RNA in situ) PMID:14681479
- Pgm2l1: (TS22, RNA in situ) PMID:14681479
- Sgms2: (TS22, RNA in situ) PMID:14681479
- Rhox5: (TS16, RNA in situ) PMID:15618518; (TS17, RNA in situ) PMID:15618518
- Nudt18: (TS28, RNA in situ) PMID:15226823
- Dld: (TS22, RNA in situ) PMID:14681479
- Mtap: (TS22, RNA in situ) PMID:14681479
- Cntn1: (TS22, RNA in situ) PMID:14681479
- Dgka: (TS22, RNA in situ) PMID:14681479
- Fgfr3: (TS20, RNA in situ) PMID:9032024; (TS28, RNA in situ) PMID:15226823; 2 more
- Mthfs: (TS22, RNA in situ) PMID:14681479
- Gbe1: (TS22, RNA in situ) PMID:14681479
- Nme6: (TS22, RNA in situ) PMID:14681479
- Esrp2: (TS16, RNA in situ) PMID:15618518; (TS17, RNA in situ) PMID:15618518
- Kif15: (TS22, RNA in situ) PMID:14681479
- Gdf2: (TS17, RNA in situ) PMID:30723209
- Gpx1: (TS22, RNA in situ) PMID:14681479
- Stx1a: (TS28, RNA in situ) PMID:15226823; (TS24, RNA in situ) PMID:15226823
- Ptch1: (TS15, RNA in situ) PMID:9152005; (TS15, RNA in situ) PMID:8647801; 2 more
- Trim16: (TS17, RNA in situ) PMID:15618518
- H3f3a: (TS28, RNA in situ) PMID:15226823; (TS24, RNA in situ) PMID:15226823
- Bfar: (TS18, RNA in situ) PMID:15618518; (TS17, RNA in situ) PMID:15618518
- Prox2: (TS16, RNA in situ) PMID:15618518; (TS17, RNA in situ) PMID:15618518
- Atxn3: (TS28, immunohistochemistry) PMID:15233999; (TS23, immunohistochemistry) PMID:15233999; 5 more
- Plce1: (TS22, RNA in situ) PMID:14681479
- Ptpru (protein tyrosine phosphatase receptor type U): (TS22, RNA in situ) PMID:14681479
- Fgfr4: (TS22, RNA in situ) PMID:14681479
- Mapk10: (TS25, RNA in situ) PMID:8717339
- Sh3bgr: (TS22, RNA in situ) PMID:14681479
- Atp2b3: (TS22, RNA in situ) PMID:14681479
- Dlx6: (TS22, RNA in situ) PMID:14681479; (TS21, RNA in situ) PMID:15618518
- Gaa: (TS22, RNA in situ) PMID:14681479; (TS22, RNA in situ) PMID:10233847; 1 more
- Zmiz2: (TS18, RNA in situ) PMID:15618518; (TS21, RNA in situ) PMID:15618518; 1 more
- Nf1 (neurofibromin 1): (TS16, immunohistochemistry) PMID:8314000
- Racgap1 (Rac GTPase-activating protein 1): (TS24, RNA in situ) PMID:15226823
- Limk2: (TS22, immunohistochemistry) PMID:16399995; (TS28, RNA in situ) PMID:15226823
- Paxbp1: (TS22, RNA in situ) PMID:14681479
- Sik1: (TS22, RNA in situ) PMID:14681479
- Pdlim4: (TS18, RNA in situ) PMID:15618518; (TS21, RNA in situ) PMID:15618518; 2 more

Identifier: EMAPA:16470
Parent terms: part of nervous system
Child terms with annotated genes: future spinal cord (2704); central nervous system ganglion (3855); tail central nervous system (99); brain (11319); central nervous system nerve (17); spinal cord (6370); meninges (2225); floor plate (432); central nervous system roof plate (1959); central nervous system vascular element (197); ventricular layer (3842); neural plate (500); white matter (379); primitive meninges (11); gray matter (7457); ependyma (133); neuraxis flexure (4); alar plate (5440); basal plate (2795); glia limitans (1)
